GO term: pentose-phosphate shunt
Species: Homo sapiens
Database: Gene Ontology annotations
Description: The metabolic process in which glucose-6-phosphate is oxidized to form carbon dioxide (CO2) and ribulose 5-phosphate, coupled to reduction of NADP+ to NADPH; ribulose 5-P then enters a series of reactions that can yield biosynthetic precursors (ribose-5-phosphate and erythrose-4-phosphate) and glycolytic intermediates (fructose-6-phosphate and glyceraldehyde-3-phosphate).
Identifier: GO:0006098
Synonyms: hexose monophosphate pathway; pentose phosphate pathway; pentose phosphate shunt; pentose-phosphate pathway
Parent terms: is a NADPH regeneration; is a glucose 6-phosphate metabolic process
Child terms with annotated genes: pentose-phosphate shunt, oxidative branch (4); pentose-phosphate shunt, non-oxidative branch (6)
Aspect: biological process
Evidence codes: IDA direct assay; IEA electronic annotation; ISS sequence or structural similarity; TAS traceable author statement

Genes annotated directly (9):
- DERA (deoxyribose-phosphate aldolase): involved in, TAS
- G6PD (glucose-6-phosphate dehydrogenase): involved in, IDA PMID:2297768; IEA
- PGD (phosphogluconate dehydrogenase): involved in, IEA; ISS
- PGLS (6-phosphogluconolactonase): involved in, IDA PMID:10518023; TAS; IEA
- RBKS (ribokinase): involved in, TAS; IEA
- RPE (ribulose-5-phosphate-3-epimerase): involved in, IDA PMID:20923965; IEA
- RPIA (ribose 5-phosphate isomerase A): involved in, TAS; IEA
- SHPK (sedoheptulokinase): involved in, TAS; IEA
- TKT (transketolase): involved in, IDA PMID:20667822; IEA

Genes annotated directly: involved in, IEA (5):
- ACACB (acetyl-CoA carboxylase beta)
- TALDO1 (transaldolase 1)
- PRPS2 (phosphoribosyl pyrophosphate synthetase 2)
- RPEL1 (ribulose-5-phosphate-3-epimerase like 1)
- H6PD (hexose-6-phosphate dehydrogenase/glucose 1-dehydrogenase)
